# regulation of mitotic nuclear division

Organism: Dictyostelium discoideum
Source: Gene Ontology annotations
Aspect: biological process
Evidence codes: IMP mutant phenotype

Any process that modulates the frequency, rate or extent of mitosis.

Genes annotated directly (1):
- numA (calmodulin-binding protein): acts upstream of or within, IMP PMID:11919178

Further genes annotated to more specific terms (14):
bub3, anapc11, prpf4B, DDB_G0288367, DDB_G0273727, mad1, mps1, DDB_G0270150, DDB_G0279597, DDB_G0273201, anapc8, anapc6, bub1, anapc5

Identifier: GO:0007088
Synonyms: regulation of mitosis
Parent terms: is a regulation of mitotic cell cycle; is a regulation of cell cycle process; is a regulation of nuclear division
Regulates: regulates mitotic nuclear division
Child terms with annotated genes: negative regulation of mitotic nuclear division (9); positive regulation of mitotic nuclear division (4); regulation of mitotic cell cycle spindle assembly checkpoint (1)
